early childhood-onset progressive leukodystrophy
Xenopus laevis, Alliance of Genome Resources disease annotations

A leukodystrophy characterized by infantile onset of stagnation and regression of motor and language development progressing to complete lack of communication and purposeful movement that has material basis in homozygous mutation in the ACER3 gene on chromosome 11q13.

Identifier: DOID:0070744
Synonyms: ACER3-related condition; alkaline ceramidase 3 deficiency; early childhood-onset progressive leukodystrophy; PLDECO
Parent terms: is a autosomal recessive disease; is a leukodystrophy
Evidence codes: IEA electronic annotation

Associated genes (2):
- acer3.L (alkaline ceramidase 3 L homeolog): implicated via orthology, IEA based on ACER3 (Hsa)
- acer3.S (alkaline ceramidase 3 S homeolog): implicated via orthology, IEA based on ACER3 (Hsa)
